Organism: Homo sapiens
Source: Harmonizome dataset HMDB Metabolites of Enzymes
Set type: metabolite
Association: protein-metabolite associations by manual literature curation
Measurement: association by literature curation

Genes (77):
- PEMT (phosphatidylethanolamine N-methyltransferase)
- ATP10D (ATPase phospholipid transporting 10D (putative))
- PCYT1A (phosphate cytidylyltransferase 1A, choline)
- SCGB1A1 (secretoglobin family 1A member 1)
- PLA2G10 (phospholipase A2 group X)
- PLSCR2 (phospholipid scramblase 2)
- SGMS2 (sphingomyelin synthase 2)
- LYPLA1 (lysophospholipase 1)
- PLA2G3 (phospholipase A2 group III)
- PLA2G4D (phospholipase A2 group IVD)
- ATP11A (ATPase phospholipid transporting 11A)
- ATP11B (ATPase phospholipid transporting 11B (putative))
- ATP8B3 (ATPase phospholipid transporting 8B3)
- PLA2G2E (phospholipase A2 group IIE)
- PTDSS1 (phosphatidylserine synthase 1)
- CLC (Charcot-Leyden crystal galectin)
- PLA2G4E (phospholipase A2 group IVE)
- BDH1 (3-hydroxybutyrate dehydrogenase 1)
- PLD4 (phospholipase D family member 4)
- PLA2G6 (phospholipase A2 group VI)
- LPCAT3 (lysophosphatidylcholine acyltransferase 3)
- PLTP (phospholipid transfer protein)
- PCYT1B (phosphate cytidylyltransferase 1B, choline)
- PLA2G2A (phospholipase A2 group IIA)
- PLSCR5 (phospholipid scramblase family member 5)
- PLD3 (phospholipase D family member 3)
- PLD6 (phospholipase D family member 6)
- PLA2G4B (phospholipase A2 group IVB)
- PLA2G2F (phospholipase A2 group IIF)
- PLA2G12A (phospholipase A2 group XIIA)
- PLA2G12B (phospholipase A2 group XIIB)
- PLD1 (phospholipase D1)
- LPCAT2 (lysophosphatidylcholine acyltransferase 2)
- PITPNM1 (phosphatidylinositol transfer protein membrane associated 1)
- PLA2G1B (phospholipase A2 group IB)
- ARFGAP1 (ARF GTPase activating protein 1)
- ATP8A2 (ATPase phospholipid transporting 8A2)
- PITPNM3 (PITPNM family member 3)
- ATP8A1 (ATPase phospholipid transporting 8A1)
- ATP8B2 (ATPase phospholipid transporting 8B2)
- ATP9A (ATPase phospholipid transporting 9A)
- LPCAT1 (lysophosphatidylcholine acyltransferase 1)
- PLA2G15 (phospholipase A2 group XV)
- ATP10B (ATPase phospholipid transporting 10B (putative))
- LCAT (lecithin-cholesterol acyltransferase)
- PITPNA (phosphatidylinositol transfer protein alpha)
- PLA2G4C (phospholipase A2 group IVC)
- PITPNM2 (phosphatidylinositol transfer protein membrane associated 2)
- SGMS1 (sphingomyelin synthase 1)
- PEBP1 (phosphatidylethanolamine binding protein 1)
- PLA2G2C (phospholipase A2 group IIC)
- PCTP (phosphatidylcholine transfer protein)
- PLA2G4A (phospholipase A2 group IVA)
- PLSCR1 (phospholipid scramblase 1)
- APOA5 (apolipoprotein A5)
- ATP11C (ATPase phospholipid transporting 11C (ATP11C blood group))
- PITPNB (phosphatidylinositol transfer protein beta)
- CEPT1 (choline/ethanolamine phosphotransferase 1)
- ATP8B1 (ATPase phospholipid transporting 8B1)
- CHKA (choline kinase alpha)
- PLSCR3 (phospholipid scramblase 3)
- PLA2G5 (phospholipase A2 group V)
- PLA2G4F (phospholipase A2 group IVF)
- PNPLA6 (patatin like domain 6, lysophospholipase)
- ABCB4 (ATP binding cassette subfamily B member 4)
- ATP8B4 (ATPase phospholipid transporting 8B4 (putative))
- ATP10A (ATPase phospholipid transporting 10A (putative))
- PLA2G2D (phospholipase A2 group IID)
- PLD2 (phospholipase D2)
- LYPLA2 (lysophospholipase 2)
- LRAT (lecithin retinol acyltransferase)
- CHPT1 (choline phosphotransferase 1)
- MOGAT2 (monoacylglycerol O-acyltransferase 2)
- PLSCR4 (phospholipid scramblase 4)
- PLB1 (phospholipase B1)
- PLCD3 (phospholipase C delta 3)
- PEBP4 (phosphatidylethanolamine binding protein 4)

Gene list: PC(22:0/18:2(9Z,12Z))
Link: http://www.hmdb.ca/metabolites/HMDB08533
